Organism: Homo sapiens
Source: Enrichr library DSigDB
Set type: genes related to a drug: targets, kinase assay hits, perturbation signatures and literature links
Resource: http://tanlab.ucdenver.edu/DSigDB/DSigDBv1.0/

Genes (17):
CDK1, CDK2, CDK5, CFTR, GSK3B, IL1B, NCOA2, NCOA3, NFE2L2, NR2E3, NR2F2, OPRD1, OPRM1, SMAD3, SMARCA2, STK33, TDP1

Set: alsterpaullone TTD 00001927
